Organism: Gallus gallus
Source: Gene Ontology annotations
Aspect: molecular function
Evidence codes: IBA biological aspect of ancestor; IEA electronic annotation

Genes annotated directly (3):
- AIFM1 (apoptosis inducing factor, mitochondria associated 1): enables, IEA
- QDPR (quinoid dihydropteridine reductase): enables, IBA
- RNLS (renalase, FAD-dependent amine oxidase): enables, IEA

GO term: NADH binding
Binding to the reduced form, NADH, of nicotinamide adenine dinucleotide, a coenzyme involved in many redox and biosynthetic reactions.
Identifier: GO:0070404
Synonyms: NAD (reduced) binding; reduced NAD binding; reduced nicotinamide adenine dinucleotide binding
Parent terms: is a anion binding; is a NAD binding
